Cell type: Cones, Retina
Species: Homo sapiens
Database: singleCellBase
Subtypes: Cone photoreceptors
Papers: Molecular characterization of foveal versus peripheral human retina by single-cell RNA sequencing | A single-cell transcriptome atlas of the adult Human retina | Single-cell transcriptomic atlas of the human retina identifies cell types associated with age-related macular degeneration | Using Transcriptomic Analysis to Assess Double-Strand Break Repair Activity: Towards Precise in Vivo Genome Editing
Tissue: Retina

Markers, PMID 31075224 (2):
- ARR3 (arrestin 3)
- PDE6H (phosphodiesterase 6H)

Markers, PMID 31436334 (3):
ARR3 GNGT2 GUCA1C

Markers, PMID 31436334 (11):
- ARR3 (arrestin 3)
- CNBG3
- GNAT2 (G protein subunit alpha transducin 2)
- GNGT2 (G protein subunit gamma transducin 2)
- GRK7 (G protein-coupled receptor kinase 7)
- GUCA1C (guanylate cyclase activator 1C)
- OPN1LW (opsin 1, long wave sensitive)
- PDE6C (phosphodiesterase 6C)
- PDE6H (phosphodiesterase 6H)
- RXRG (retinoid X receptor gamma)
- THRB (thyroid hormone receptor beta)

Markers, PMID 31436334 (3):
ARR3, GNGT2, GUCA1C

Markers, PMID 31436334 (3):
ARR3 GUCA1C GNGT2

Markers, PMID 31653841 (1):
- GNAT2 (G protein subunit alpha transducin 2)

Markers, PMID 32085662 (9):
GNAT2, OPN1LW, GUCA1C, PDE6H, OPN1SW, ARR3, GUCA1A, OPN1MW, GNGT2
